Transcription factor: ZFY (zinc finger protein Y-linked)
Species: Homo sapiens
Database: ChEA3 tissue library, adipose
Content: genes co-expressed with the factor in samples of this tissue

Co-expressed genes (300):
EIF1AY, DDX3Y, USP9Y, KDM5D, RPS4Y1, PRKY, UTY, TXLNGY, NLGN4Y, RP11-576C2.1, TMSB4Y, LL22NC03-80A10.6, FAM53C, SHQ1, MLYCD, GS1-114I9.3, OFD1P6Y, ZNF566, CPT2, TUBB2BP1, LA16C-306E5.2, RPL36A-HNRNPH2, PEX3, LMLN, TBL1Y,
CRADD, NUGGC, HERC2P4, RP11-73B2.6, RGPD8, MTMR9, HSFY3P, CACUL1, ZNF253, LRRC8B, OFD1P5Y, SHROOM2P1, BMPR1A, TMEM38B, ADCY10P1, TMTC4, SLC25A52, ELOA, PIPSL, DPY19L1P2, ANAPC10, ZNF885P, EXOC2, ZNF561, ZFP30,
ERCC8, TIPIN, SLC49A4, HFM1, ARG2, CDK8, RLF, CHST6, MLIP, GPR143YP, TRHDE, POLR1F, SLC25A51, POLR1E, ZNF71, AC093616.4, TIMM8A, TNRC18P1, IPO11, RP11-244J10.1, FLVCR2, GFM2, RYR3, ANKMY2, RPL14P3,
SIRT5, NEDD8-MDP1, FAR2, PPDPFL, THAP9, CTC-338M12.13, HSP90AB3P, RP1-159M24.1, ASTE1, RPL37P23, RP11-176H8.3, PKIA, RLIMP2, RP11-386M24.4, DPF1, ZNF79, MDM2, FTH1P20, AC090498.1, ZRANB1, ARFGEF2, EFHC2, ANKEF1, FADD, RIMS4,
WARS2, SHISA7, RP11-475C16.1, TMEM17, ABC13-48559800H2.1, GBE1, CYP4F11, KNOP1, A2ML1, AC006014.8, EAF1, MLEC, RSU1, USP3, RP11-402K9.1, GCOM1, MTERF1, EEF1A1P6, NEURL1, PRIM2, RNF2, PTENP1, RP11-1415C14.4, RBMXL1, CHST4,
HMGB1P35, PIK3R4, AMMECR1L, TPM3P9, MGAT2, TIFA, RRM2B, ZNF17, DMC1, RP3-522P13.1, RABEPK, MVK, RP11-611O2.3, HEY2, RAP1GDS1, NRBF2P3, ZNF792, VMA21, H2BP1, ZFP2, RC3H2, DUOX1, LCORL, MANEAL, CFHR1,
CSNK1A1, HAUS2, IMPA1, RP1, DDIT4L, VCF1, COQ10B, AVEN, WDR20, ARHGAP20, ATXN7L2, DNAH14, UBR2, S1PR3, ZYG11B, GALE, TOMM40, KLHL4, RP11-557J10.3, SNTB1, LRBA, PRPF18, ZNF468, DUS2, RP11-15H20.8,
EEF1AKMT3, CASP7, FCRLA, ZNF256, LIN7C, ALKBH2, TRIML2, CTD-2331H12.8, ZNF124, ORC3, LRRC37A15P, SLC9A6, CPEB2, RP11-27I1.4, NARS2, RP11-264F23.1, ST13P3, HEATR3, MTRNR2L4, NAA35, GULP1, ECPAS, SPRING1, DUSP19, DCTN4,
SLC45A4, MYOT, RNF168, PPP4R2, AFG3L2, RBM38, HAVCR1, HECTD2, SPATA6, TGFBRAP1, CEACAM3, ANKRD19P, NDUFB1, IBTK, TMEM135, GLUD1, ZNF729, MACROD2, ZNF485, LRRC37A16P, ZNF586, TMX2P1, METTL15, CHFR, ZNF543,
STK26, PLCXD1, CYP51A1, PRICKLE2, ZNF805, TBC1D5, STARD4, MTIF2, ZNF573, SGO1, CFAP20, MED6, CCSAP, MIER3, ZSCAN5A, CLPB, DNAI3, TMEM186, DLGAP2, MAD1L1, NUP155, ETFA, ANKRD18EP, GPM6BP1, GPM6BP2,
CENPN, ZNF772, PARG, NBAS, SLC2A14, RP11-378G13.2, DIXDC1, FASTKD2, PAFAH1B2, TAF12, MFAP3, IPO5P1, MICU3, HSPA14, ZNF831, WDR3, PEX5L, NPY2R, CIMIP7, PTPRK, ZNF596, ZMYM4, ZFP90, C17orf58, LCMT1,
SYNJ2BP-COX16, LRRC9, PTEN, ATP6V1A, GUSBP2, ZNF436, KPNA6, ZNF35, ITFG1, RPS10P2, SIAH1, KRT8P46, PALB2, SUMO1P3, HADHA, EIF2AK3, IDI1, YARS2, FSIP1, ANOS2P, CYCSP45, STYX, TMEM161B, RCL1, INSIG1
